# Leukemia_Yukinawa06_2000genes

Organism: Homo sapiens
Source: GeneSigDB
Tissue: Leukemia
Study organism: Human
Platform: Custom cDNA Array
Source paper: PMID 16872506, SuppTable11

SuppTable1. Contains all gene expression data.

Genes (1549):
AAMP, AAR2, ABCB7, ABITRAM, AC008073.5, AC104304.1, AC104650.1, ACAA1, ACADVL, ACAT1, ACIN1, ACLY, ACOX2, ACP1, ACP2, ACSL3, ACSL4, ACSL5, ACTA2, ACTB, ACTG1, ADAMTS4, ADCY4, ADGRF5, ADGRG1,
ADNP, ADORA1, ADRM1, ADTRP, AGFG2, AGL, AGPAT2, AGTR1, AHCY, AHCYL1, AHSA1, AK2, AKAP17A, AKAP9, AKIP1, AKR1C2, AKT1, AKT1S1, AL096870.1, ALDH1B1, ALDH2, ALDH6A1, ALDOA, ALDOC, ALG3,
AMOTL2, ANP32B, ANTXR1, ANXA1, ANXA2, ANXA4, ANXA5, AP5M1, APEH, APEX1, API5, APLP2, APMAP, APOD, APP, APRT, ARF4, ARFGAP1, ARG2, ARGLU1, ARHGDIA, ARHGEF1, ARHGEF16, ARHGEF5, ARIH2,
ARL6IP1, ARL6IP5, ARMC10, ARPC2, ARPC3, ARPC4, ARPC5, ARPC5L, ARSL, ASAH1, ASB9, ASCC3, ASF1A, ASNSD1, ATF3, ATF4, ATF5, ATM, ATP1A1, ATP1B1, ATP2A2, ATP5F1A, ATP5F1B, ATP5F1C, ATP5F1D,
ATP5F1E, ATP5IF1, ATP5MF, ATP5MJ, ATP5PB, ATP5PD, ATP5PF, ATP5PO, ATP6AP1, ATP6AP2, ATP6V0B, ATP6V0C, ATP6V1F, ATXN2L, AURKB, AXL, B2M, B3GALNT1, B4GALT1, BACE2, BAG6, BAIAP2L2, BAX, BAZ2A, BAZ2B,
BBS1, BCKDK, BCL2, BCL2L2, BCLAF1, BCR, BCS1L, BEX3, BLOC1S1, BORCS6, BRD2, BRD7, BTF3, BTG2, BTN3A3, BZW2, C11ORF48, C11orf68, C12orf57, C1D, C1QC, C6orf136, CALCOCO2, CALM1, CALM2,
CALR, CAMK2N1, CAMKK1, CANT1, CAPG, CAPN1, CAPN10, CARS1, CARS2, CASC3, CASP1, CAVIN3, CBFB, CBX1, CBX3, CBX6, CBY1, CCDC116, CCDC22, CCDC28A, CCL20, CCN1, CCN2, CCND1, CCND3,
CCS, CCT3, CCT4, CCT5, CCZ1, CD14, CD24P4, CD46, CD59, CD63, CD74, CD81, CD9, CDC16, CDC20, CDC42BPB, CDC42SE1, CDK2, CDK2AP1, CDK4, CDK5RAP2, CDK6, CDK9, CDKN1A, CDKN1B,
CDKN2A, CDT1, CEBPA, CEP41, CEP85, CERK, CETN2, CFL1, CFL2, CGGBP1, CHCHD2, CHCHD3, CHD4, CHI3L1, CHLSN, CHMP2A, CHMP5, CHMP6, CHTOP, CIAO2A, CIAPIN1, CILK1, CIRBP, CITED1, CITED2,
CKS1B, CLDN3, CLDN4, CLDN7, CLDND1, CLIC1, CLIC4, CLN3, CLPP, CLSTN1, CLTA, CLTB, CLTC, CMPK1, CNBP, CNIH4, CNN2, CNOT6, COA8, COL11A1, COL1A1, COL1A2, COL3A1, COL5A1, COL5A3,
COL6A3, COL9A3, COMMD1, COMMD4, COMT, COPS5, COPS6, COPZ1, CORO1A, COX4I1, COX5B, COX6C, COX7C, COX8A, COXFA4L3, CPE, CPNE1, CPPED1, CPSF6, CPT2, CPVL, CRABP1, CRB3, CREB3, CREBRF,
CREG1, CRELD2, CRIP2, CRNKL1, CSNK1G2, CSNK2B, CSRP1, CST3, CTCF, CTDSPL, CTNNA1, CTNNB1, CTNND1, CTR9, CTSB, CTSC, CTSD, CTSH, CTSK, CUEDC2, CUTA, CWC15, CWF19L1, CXCL1, CXXC1,
CYB561D2, CYFIP2, CYSTM1, DAD1, DAG1, DAP3, DARS1, DAZAP1, DCAF8, DCTN6, DCTPP1, DCXR, DDAH2, DDB1, DDT, DDX20, DDX24, DDX39B, DDX3X, DDX41, DDX42, DDX5, DDX50, DECR1, DEK,
DENND4B, DET1, DGCR2, DGKZ, DHRS3, DHRS7, DHX15, DHX8, DIO1, DKC1, DNAJA1, DNAJB11, DNAJB7, DNAJC1, DNAJC10, DNAJC15, DNAJC7, DNASE1L1, DNM1, DNTTIP1, DPH2, DPP4, DPYSL3, DSTN, DTX4,
DUOX2, DUSP1, DUSP22, DUSP6, DUT, DYNC1I2, DYNC1LI1, DYNC2LI1, DYNLL1, DYNLRB1, DYNLT3, EBNA1BP2, ECM1, ECT2, EDC3, EDF1, EEF1A1, EEF1D, EEF1G, EEFSEC, EFHD2, EFNA4, EIF1, EIF2A, EIF2AK1,
EIF2D, EIF2S2, EIF2S3, EIF3B, EIF3C, EIF3D, EIF3E, EIF3I, EIF3K, EIF3M, EIF4A1, EIF4A2, EIF4A3, EIF4E, EIF4EBP1, EIF4G1, EIF4G2, EIF5, EIF5A, EIF6, ELOB, ELOVL1, EMC4, EMC6, EMC7,
EMILIN1, ENG, ENO2, ENPP2, ENY2, EPCAM, EPHB2, EPHX1, EPN2, EPS15, EPSTI1, ERBB2, ERGIC3, ERLEC1, ERP29, ETF1, ETFB, ETV7, EVA1A, EVA1B, EVPL, EWSR1, EXD2, EXOSC10, EXT2,
F11R, FAAH, FABP4, FAF2, FAM111A, FAM13A, FAM162A, FAM3D, FASTKD2, FAT1, FAU, FBL, FBLN2, FBN1, FBP1, FBXL3, FCGRT, FDPS, FEN1, FGFR2, FGGY, FGL2, FHIP1B, FHIT, FKBP2,
FKBP9, FLII, FLNB, FLOT1, FLOT2, FMOD, FN1, FNBP1L, FNBP4, FNDC3B, FOS, FOSB, FOXA2, FOXP1, FRG1, FTH1, FTL, FXR1, G6PC3, GABARAP, GAK, GALNT1, GAPDH, GAR1, GBP3,
GCA, GCC1, GCDH, GCLM, GDF15, GDI1, GEMIN7, GGCT, GGH, GGNBP2, GHITM, GIT2, GKAP1, GLIPR1, GLUD1, GLUL, GLYR1, GM2A, GMPR2, GNAS, GNB1, GNB2, GNG5, GNL3, GNL3L,
GNPAT, GOLGA3, GOLGA5, GOLM1, GPC3, GPD1L, GPI, GPR137, GPR160, GPRC5C, GPT2, GPX1, GPX2, GPX3, GPX4, GRK5, GRN, GRSF1, GSDMD, GSPT1, GSS, GSTP1, GSTT1, GTF2E2, GTF2F1,
GTF2I, GTF2IRD1, GTF3C2, GTPBP2, GUSB, H1-0, H2AX, H3-3A, H3-3B, HADH, HADHA, HARS2, HAUS4, HAX1, HBS1L, HCFC1R1, HDAC1, HDAC2, HDGF, HEBP2, HEXB, HGD, HGS, HIBCH, HIGD1A,
HIGD2A, HINT1, HLA-B, HLA-C, HLA-DPB1, HLA-DRB1, HLA-F, HM13, HMGN1, HMGN2, HNMT, HNRNPA0, HNRNPA2B1, HNRNPAB, HNRNPC, HNRNPDL, HNRNPF, HNRNPH3, HNRNPM, HNRNPU, HSBP1, HSD17B12, HSP90AB1, HSP90B1, HSPA5,
HSPA8, HSPB1, HSPB8, HSPBP1, HSPD1, HSPE1, HSPH1, HUWE1, HYOU1, HYPK, IARS1, IDH3A, IDH3B, IDUA, IER2, IFI35, IFI6, IFITM1, IFITM3, IFNLR1, IFT122, IGBP1, IGFBP3, IGFBP5, IGFBP7,
IGHMBP2, IGSF1, IL10RB, IL13RA1, IL6, ILF3, IMP3, INF2, INO80B, INPPL1, IPO5, IPO9, IQGAP2, IRF2BP1, IRF3, IRX5, ISG15, ITFG1, ITGAE, ITGB1, ITM2B, ITPA, ITPK1, ITPR1, ITPRID2,
IVNS1ABP, JAG1, JOSD2, JPT1, JTB, JUN, KAT2A, KAT5, KCNQ1, KCTD17, KDELR2, KDM4A, KGD4, KIAA1191, KIT, KLF10, KLF16, KMT2E, KPNA2, KRT18, KRT19, KRT8, KTI12, LAMA3, LAMA5,
LAMB1, LAMP1, LAMTOR2, LAMTOR5, LAPTM4B, LCN2, LDHA, LDHB, LENG1, LETMD1, LGALS1, LGALS3BP, LGALS4, LGMN, LHPP, LIMK2, LMAN2, LMO2, LONP1, LONRF1, LPCAT4, LPGAT1, LPXN, LRFN3, LRP11,
LRRC59, LRRFIP2, LRTOMT, LSG1, LSM10, LSM2, LSM4, LSM5, LSM7, LTAP1, LTBP2, LYPLA1, LYPLA2, LYPLAL1, LYRM1, LZTR1, M6PR, MAB21L3, MACROD1, MAF1, MAGED1, MAGED2, MAGOH, MAIP1, MAML1,
MANF, MAP1LC3A, MAP1LC3B, MAP1S, MAP2K1, MAP3K11, MAP4K3, MAPK13, MAPK14, MAPKAPK5, MAPRE1, MARCHF2, MAT2A, MBD1, MBNL1, MBOAT7, MCEE, MCL1, MCM3AP, MCM5, MCRS1, MDH1, MECOM, MED14, MED25,
MEMO1, METRN, METTL2B, METTL3, MFGE8, MGME1, MGST1, MIA2, MICU1, MIF, MIIP, MIMS2, MKKS, MKLN1, MKRN2, MLEC, MLF2, MMP11, MMS19, MPDU1, MPPED2, MPST, MRFAP1, MRGBP, MRI1,
MRNIP, MRPL13, MRPL15, MRPL22, MRPL23, MRPL24, MRPL34, MRPL35, MRPL36, MRPL38, MRPL42, MRPL48, MRPL51, MRPS21, MRPS22, MRPS24, MRPS28, MRPS34, MSRB2, MTARC1, MTFMT, MTG2, MTHFD1, MTMR3, MTR,
MUS81, MYC, MYH14, MYH9, MYL6, MYO6, NAA10, NACA, NAGK, NAP1L1, NAPRT, NARS1, NAT10, NBPF3, NCOA3, NCOR2, NDFIP1, NDRG1, NDUFA10, NDUFA12, NDUFA13, NDUFA2, NDUFA3, NDUFA7, NDUFB11,
NDUFB2, NDUFB3, NDUFB7, NDUFB8, NDUFC1, NDUFC2, NDUFS5, NDUFS8, NDUFV1, NECAP2, NECTIN2, NEDD8, NEK11, NELFE, NENF, NET1, NEU1, NFAT5, NFE2L2, NHERF1, NIBAN2, NISCH, NIT2, NME1, NME2,
NME3, NME7, NNMT, NOP2, NOP53, NOP56, NOS2, NOSIP, NOSTRIN, NPC2, NPDC1, NPM1, NQO1, NR1H2, NR1I2, NR3C2, NR4A1, NRBP1, NSD3, NSDHL, NSMCE3, NT5C3A, NUCB1, NUCKS1, NUDT1,
NUDT16, NUDT2, NUP93, NUPR1, NXF1, NXT1, OAS1, OAZ1, OAZ2, OCIAD1, ODC1, OGA, OGFR, OPHN1, OS9, OSBPL2, OSTC, OSTF1, OVCA2, OXSR1, P4HA2, P4HB, PA2G4, PABPC1, PABPN1,
PAF1, PAK6, PAQR4, PAQR8, PARK7, PARL, PARP9, PAX8, PBXIP1, PCBP1, PCBP2, PCBP4, PCCA, PCED1A, PCIF1, PCK2, PCNA, PCSK2, PDCD2, PDCD6IP, PDHB, PDIA4, PDLIM4, PDSS2, PDXK,
PEBP1, PES1, PEX19, PFN1, PGAP2, PGK1, PGLS, PHAX, PHB1, PHB2, PHF10, PHF3, PHKG2, PHLDA2, PI4KA, PIGC, PIGH, PIGO, PIGT, PIH1D1, PIK3C2B, PIK3CD, PIK3IP1, PIP4P1, PJA2,
PKM, PLAGL2, PLCB3, PLD3, PLEC, PLEKHA4, PLEKHF1, PLEKHF2, PLEKHJ1, PLOD1, PLP2, PLPP2, PLSCR3, PMEPA1, PNMA1, PNP, PNPLA6, PNPO, POGK, POLD2, POLR1D, POLR2B, POLR2C, POLR2G, POLR2K,
POLR2L, POMGNT2, PON2, PPA1, PPHLN1, PPIA, PPIB, PPID, PPIG, PPIH, PPP1CB, PPP1R15A, PPP2CB, PPP2R1B, PPP2R5A, PPP4C, PPP4R1, PPP5C, PPP6R1, PRCC, PRDM10, PRDX2, PRDX4, PRDX5, PRDX6,
PRMT7, PROM1, PRORP, PROS1, PRPF3, PRPF38A, PRPF39, PRPF6, PRPS2, PRPSAP1, PRR13, PRR15L, PRRC2B, PRSS23, PRSS8, PSAP, PSMA2, PSMA6, PSMB1, PSMB10, PSMB4, PSMB5, PSMB6, PSMB8, PSMC6,
PSMD10, PSMD13, PSMD2, PSMD7, PSMD9, PSME1, PSME3IP1, PSMG1, PSMG2, PSPH, PTBP1, PTCH1, PTEN, PTGES3, PTK2, PTK2B, PTMA, PTOV1, PTPA, PTPRM, PUDP, PUF60, PUSL1, PYCR3, PYGB,
PYGO2, QARS, QDPR, RAB10, RAB11A, RAB13, RAB14, RAB1B, RAB5A, RAB5IF, RAB7A, RABAC1, RACK1, RAD17, RAD9A, RAI14, RAN, RANBP1, RANBP2, RAP1A, RAP1B, RAP1GDS1, RAP2C, RAPGEFL1, RB1,
RBBP7, RBBP9, RBM22, RBM23, RBM26, RBM39, RBM42, RBM6, RBM8A, RBMXL1, RBPJ, RBPMS, RCAN1, RCBTB2, RCC1L, RCN3, RDH14, REEP1, REPIN1, RETREG2, RFC1, RFC4, RGL2, RGS16, RHBDF1,
RMDN3, RNF11, RNF114, RNF128, RNF220, RNF34, RNF44, RNF7, RNH1, RNPEP, RNPS1, ROMO1, RPA1, RPF1, RPL10, RPL10A, RPL11, RPL13, RPL13A, RPL14, RPL15, RPL17, RPL18A, RPL21, RPL23,
RPL24, RPL26, RPL27, RPL27A, RPL28, RPL29, RPL3, RPL30, RPL32, RPL34, RPL35, RPL36A, RPL37A, RPL38, RPL39, RPL4, RPL41, RPL5, RPL6, RPL7, RPL7A, RPL8, RPL9, RPLP0, RPLP1,
RPLP2, RPN1, RPN2, RPP25L, RPS11, RPS13, RPS15, RPS15A, RPS16, RPS17, RPS18, RPS19, RPS2, RPS20, RPS23, RPS24, RPS27, RPS27A, RPS27L, RPS28, RPS29, RPS3, RPS3A, RPS4X, RPS5,
RPS7, RPS8, RPSA, RRAGA, RRBP1, RRM1, RRP1, RSL24D1, RSRP1, RTF2, RTP4, RTRAF, RUBCNL, RUVBL2, RXRB, RYK, S100A10, S100A13, S100A14, S100A16, S100A4, SACM1L, SAFB, SARAF, SARS1,
SART1, SAT2, SBDS, SCAND1, SCAP, SCCPDH, SCD, SCFD1, SCLY, SCO2, SCRN2, SDC1, SDC4, SDHA, SDHAF4, SDHC, SEC61G, SELENBP1, SELENOH, SELENOP, SEPHS1, SEPTIN2, SEPTIN9, SERINC1, SERPINA1,
SERPINE2, SERPINH1, SESN1, SET, SF3A2, SF3B4, SFN, SFTPB, SH3YL1, SHARPIN, SIVA1, SKP1, SLC11A2, SLC12A4, SLC12A9, SLC16A4, SLC17A9, SLC25A11, SLC25A15, SLC25A3, SLC25A38, SLC25A5, SLC26A7, SLC2A4RG, SLC35A4,
SLC39A11, SLC43A3, SLC44A1, SLC4A11, SLC4A2, SLC52A2, SLC5A6, SLC7A8, SLC9A5, SMAD4, SMG1, SMIM3, SMO, SND1, SNF8, SNRNP200, SNRNP40, SNRNP70, SNRPA1, SNRPB, SNRPC, SNRPE, SNRPG, SNU13, SNURF,
SNX1, SNX17, SNX21, SNX4, SNX5, SNX7, SNX8, SOD3, SON, SORD, SOX4, SPAG7, SPARC, SPATS2L, SPG21, SPG7, SPINT1, SPINT2, SPMIP4, SPR, SPRED1, SPSB3, SPTBN5, SQOR, SQSTM1,
SRC, SREBF1, SRI, SRP14, SRP54, SRPK1, SRRM2, SRRT, SRSF1, SRSF10, SRSF2, SRSF3, SRSF6, SRSF9, SSB, SSBP1, SSH3, SSR1, SSR2, SSR4, SSRP1, SSU72, ST13, ST14, ST3GAL5,
STK25, STMN1, STOM, STOML2, STRAP, SUGT1, SULT1A3, SUMO1, SUPT5H, SUPT6H, SYAP1, SYF2, SYMPK, SYNCRIP, SYNGR2, TADA3, TAF10, TAF1C, TAF1D, TAGLN, TAGLN2, TAP1, TAPBP, TARBP1, TARDBP,
TASOR, TAX1BP1, TBC1D13, TBC1D15, TBC1D17, TBC1D3F, TBCA, TBK1, TCEAL4, TCEAL8, TCF25, TCIM, TCOF1, TCP1, TCTA, TECR, TES, TESK1, TFF3, TFRC, TG, TGFBI, THAP4, THOC7, THRA,
THRAP3, THRB, TIMM10B, TIMM8B, TIMP1, TIMP3, TIPE1, TJP1, TLCD3A, TLN1, TM2D1, TM4SF1, TM9SF2, TM9SF3, TMBIM6, TMED10, TMED3, TMED9, TMEM101, TMEM123, TMEM126A, TMEM132A, TMEM141, TMEM147, TMEM165,
TMEM176B, TMEM183A, TMEM185A, TMEM187, TMEM205, TMEM208, TMEM50A, TMEM62, TMEM69, TMEM9B, TMSB10, TMSB4X, TMTC4, TNFRSF10B, TNFRSF11B, TOMM20, TOMM34, TOMM7, TOP1, TPD52, TPD52L2, TPI1, TPM3, TPO, TPRKB,
TPT1, TRA2B, TRAM1, TRAPPC11, TRAPPC12, TRAPPC2, TRIM28, TRIM33, TRIR, TRMT112, TRMT1L, TRPC4AP, TSC1, TSC2, TSC22D1, TSC22D4, TSEN34, TSG101, TSHR, TSN, TSPAN1, TSPAN13, TSPAN3, TSPAN6, TSPAN8,
TSPO, TTC38, TTF2, TUBA1B, TUBA1C, TUBB4B, TUFM, TUSC3, TUT1, TWF2, TXN, TXNDC11, TXNDC12, TXNDC17, TXNDC5, TXNIP, TXNL1, TYK2, TYMS, UAP1, UBA1, UBA2, UBA52, UBAP1, UBB,
UBD, UBE2D2, UBE2D4, UBE2E3, UBE2F, UBE2G2, UBE2J1, UBE2L3, UBE2V1, UBE2V2, UBL3, UBL5, UBLCP1, UBP1, UBXN1, UCP2, UFD1, UFM1, UNC119, UNC13B, UPF1, UPF3B, UPK3B, UPP1, UQCC2,
UQCR11, UQCRB, UQCRC1, UQCRFS1, UQCRQ, URGCP, URM1, USP16, UTP14C, UTP15, UXT, VAT1, VAV3, VDAC1, VDAC2, VDAC3, VHL, VPS16, VPS26A, VPS26B, VPS29, VPS45, VRK2, WARS1, WASHC3,
WDFY1, WDR12, WDR4, WDR45, WEE1, WRAP53, WSB1, XRCC5, XRCC6, XRN2, YAP1, YEATS2, YIPF2, YPEL5, YRDC, YTHDF1, YWHAB, YWHAE, YWHAH, YWHAQ, YWHAZ, YY1AP1, Z84479.1, ZBTB40, ZC3H7A,
ZCCHC9, ZDHHC16, ZDHHC20, ZDHHC3, ZEB1, ZFAND1, ZFAND3, ZFP36L1, ZFR, ZGPAT, ZNF141, ZNF212, ZNF358, ZNF513, ZNF592, ZNF622, ZNF639, ZNF668, ZNF706, ZNF764, ZNG1A, ZRANB2, ZSCAN31, ZYX
